Organism: Homo sapiens
Source: Enrichr library PFOCR Pathways 2023
Set type: genes read from a pathway figure of a published paper
Resource: https://pfocr.wikipathways.org/

Genes (12):
- ELK1 (ETS transcription factor ELK1)
- GRB2 (growth factor receptor bound protein 2)
- IGF1 (insulin like growth factor 1)
- IGF1R (insulin like growth factor 1 receptor)
- IRS1 (insulin receptor substrate 1)
- IRS2 (insulin receptor substrate 2)
- MTOR (mechanistic target of rapamycin kinase)
- PDK1 (pyruvate dehydrogenase kinase 1)
- RHOA (ras homolog family member A)
- SRF (serum response factor)
- TSC1 (TSC complex subunit 1)
- TSC2 (TSC complex subunit 2)

Gene list: PMC6029485 F1
Study: PMC6029485
